# combined oxidative phosphorylation deficiency 11

Organism: Saccharomyces cerevisiae S288C
Source: Alliance of Genome Resources disease annotations
Evidence codes: IEA electronic annotation

A combined oxidative phosphorylation deficiency characterized by neonatal hypotonia, lactic acidosis, death in infancy and in some cases respiratory insufficiency, foot deformities, or seizures that has material basis in homozygous or compound heterozygous mutation in the RMND1 gene on chromosome 6q25.1.

Associated genes (1):
- MRX10 (Mrx10p): implicated via orthology, IEA based on RMND1 (Hsa)

Identifier: DOID:0111481
Synonyms: combined oxidative phosphorylation defect type 11; COXPD11; infantile encephaloneuromyopathy, due to mitochondrial translation defect
Parent terms: is a autosomal recessive disease; is a combined oxidative phosphorylation deficiency
